Disease: X-linked Adrenal Hypoplasia
Species: Homo sapiens
Database: DisGeNET, all sources
UMLS: C0342482
Class: Disease or Syndrome

Score 0.3 or more (8):
NR0B1, NR5A1, MC2R, STAR, AIRE, MCM4, NNT, MRAP

Score 0.1 to 0.3 (5):
- ATP1A3 (ATPase Na+/K+ transporting subunit alpha 3)
- GK (glycerol kinase)
- LMNA (lamin A/C)
- POLE (DNA polymerase epsilon, catalytic subunit)
- ZMPSTE24 (zinc metallopeptidase STE24)

Score below 0.1, mostly text-mined (44):
ESRRB, IFNL3, DMD, ANOS1, MPZ, PMP22, GPT, PCSK1, SERPINA4, POMC, SLC2A1, ATP1A2, CACNA1A, GNRHR, IFNG, ALDH3A2, AKR1B1, AMH, CD63, CHAT, CTNNB1, CTSB, CYP11A1, CYP11B1, CBLIF,
HTC2, ICAM1, IL1RAP, CXCL10, LEP, MAGEB1, NHS, OTC, PROP1, BRD2, SLC1A3, NR2F2, NR0B2, HESX1, SOCS3, NR1I3, IL1RAPL1, USP18, ACD
